Organism: Homo sapiens
Source: ChEA3, ENCODE ChIP-seq library
Content: genes bound by the factor in one ENCODE ChIP-seq experiment

Putative targets (1862):
AAAS AAGAB AAK1 AAMP AARSD1 AATF ABCA15P ABCB8 ABCD4 ABHD13 ABRAXAS2 ACAD10 ACBD5 ACCS ACO2 ACOT8 ACOX1 ACTR3 ACTR6 ADAT1 ADCK1 ADIPOR2 ADPGK ADSS2 AFG1L
AGBL2 AGGF1 AGL AHCYL2 AHSA1 AKIRIN1 AKIRIN2 ALG10 ALG10B ALG14 ALKBH1 ALKBH8 ALPK1 AMN1 ANGEL2 ANKRD11 ANKRD16 ANKRD49 ANKS1A ANO6 AP1M1 AP1S2 AP2B1 AP2M1 AP3B1
AP3D1 AP3S1 AP4E1 AP5M1 AP5Z1 APEH APEX2 APH1A APPL2 APRT APTX ARB2A AREL1 ARF4 ARFIP1 ARFRP1 ARHGAP1 ARHGDIA ARHGEF18 ARID3B ARL16 ARL2BP ARL8B ARMC1 ARPC1A
ARPC3 ARPC4-TTLL3 ARRDC2 ARV1 ASAH1 ASCC2 ASF1B ASPSCR1 ASTE1 ATF6 ATF6B ATG12 ATG16L1 ATG4A ATG4B ATG4C ATG5 ATG7 ATP13A1 ATP2B4 ATP6V0D1 ATP6V1D ATP6V1E1 ATP6V1H ATP7A
ATR AUP1 AURKA AURKAIP1 AVL9 AXDND1 AZI2 B3GALT6 B3GAT3 BACE1 BAG1 BAG5 BAHD1 BANF1 BAP1 BAZ1A BBS10 BBS4 BCAS2 BCL2L2 BCL2L2-PABPN1 BCLAF1 BCS1L BECN1 BFAR
BIN3 BIRC2 BIRC6 BLOC1S3 BLOC1S5 BLOC1S5-TXNDC5 BLOC1S6 BMS1 BNIP1 BNIP3L BOD1L1 BORA BORCS5 BPGM BRAP BRCA1 BRCA2 BRIX1 BRMS1 BUD31 BZW1 C1D C2CD3 CACYBP CANX
CAP1 CAPZA1 CAPZB CARF CARS1 CASC2 CATSPERG CBLL1 CBR4 CCAR2 CCDC117 CCDC126 CCDC137 CCDC159 CCDC191 CCDC28A CCDC50 CCDC51 CCDC61 CCDC7 CCDC71 CCDC77 CCDC9 CCDC90B CCDC97
CCL2 CCNDBP1 CCNG1 CCNH CCNL2 CCNT1 CCT6A2P CCZ1 CD2BP2 CD63 CDC123 CDC26 CDCA5 CDK11A CDK11B CDK5 CDK7 CDK9 CDKAL1 CEBPZ CENPL CENPP CENPQ CEP120 CEP152
CEP162 CEP164 CEP44 CEP55 CEP76 CEP89 CES2 CFAP53 CFAP57 CFL1 CGGBP1 CHCHD2 CHCHD5 CHERP CHFR CHM CHMP1A CHMP1B CHMP2A CHMP3 CHMP4B CHMP5 CHMP6 CHUK CHURC1
CHURC1-FNTB CIAO1 CIAO2A CIAO2B CIAO3 CIAPIN1 CIB1 CIRSR CKS1B CKS2 CLEC16A CLINT1 CLN3 CLP1 CLPP CLTA CLTC CNST COA5 COA8 COASY COG2 COG3 COG7 COG8
COMMD10 COMMD4 COMMD6 COPA COPB1 COPE COPG1 COPS2 COPS7A COPZ1 COQ10B COQ9 COX16 COX4I1 COX5B COX7C COX8A CPEB4 CPNE1 CPOX CPSF7 CRADD CRCP CREB3 CREBZF
CRTC2 CSNK1A1 CSNK1G1 CSNK1G3 CSTF1 CSTF2 CSTF2T CTNNBL1 CTR9 CTSO CTTNBP2NL CTU1 CUL2 CUL9 CWC25 CWF19L1 CWF19L2 CYB561D1 CYB561D2 CYB5D2 CYB5R4 CYP4V2 DARS1 DARS2 DAZAP2
DBF4B DBI DBR1 DBT DCAF1 DCAF11 DCAF4 DCAF5 DCAKD DCLRE1C DCTN6 DDA1 DDIT3 DDOST DDX18 DDX19B DDX21 DDX23 DDX27 DDX47 DDX49 DDX55 DDX59 DEDD DELE1
DENND6B DENR DEPDC5 DFFA DGUOK DHDDS DHFR2 DHPS DHX33 DHX36 DHX37 DHX38 DHX8 DIAPH1 DIDO1 DIS3 DIS3L2 DMTF1 DNAAF5 DNAH7 DNAI1 DNAJA1 DNAJA3 DNAJB11 DNAJB6
DNAJC14 DNAJC2 DNLZ DNTTIP1 DOCK4 DPAGT1 DPH2 DPH3 DPM1 DPP3 DPP8 DPP9 DPY19L3 DPY19L4 DR1 DRG2 DROSHA DTNBP1 DTYMK DUSP23 DXO DYNC1I2 DYNC2I2 DYNLRB2 DYNLT2
E2F4 E2F8 EAF1 EBLN3P ECHDC1 EDEM1 EDEM2 EDEM3 EFCAB14 EFCAB7 EFTUD2 EIF1AD EIF1B EIF1B-AS1 EIF2A EIF2AK3 EIF2B1 EIF3D EIF3H EIF3I EIF3L EIF4A1 EIF4E2 EIF5A2 EIF6
EIPR1 ELAC1 ELAC2 ELL ELMOD2 ELMOD3 ELP3 EMC3 EMC4 EMC8 EME1 EME2 EMG1 ENOX2 ENY2 EPN1 ERBB2 ERBIN ERCC5 ERCC6L2-AS1 ERH ERI2 ERICH1 ERLIN2 ERP44
ERV3-1 ERVK13-1 ETAA1 ETF1 ETFDH EXD3 EXOC1 EXOC2 EXOC3 EXOC4 EXOC5 EXOC8 EXOSC3 EXOSC4 EXOSC6 EXOSC9 FADD FAM114A2 FAM168A FAM204A FAM32A FAM50B FAM76B FANCD2 FANCF
FANCI FASTKD1 FASTKD3 FASTKD4 FASTKD5 FBH1 FBXL12 FBXL8 FBXL9P FBXO25 FBXO31 FBXO32 FBXO33 FBXO36 FBXO38 FBXO46 FBXO7 FBXW2 FBXW9 FCF1 FDFT1 FDPS FDXR FEN1 FIBP
FICD FKBP1A FKBP1A-SDCBP2 FLAD1 FMO4 FMO5 FNTA FOXRED1 FPGS FRG1 FRG1BP FRYL FSIP1 FUNDC1 FYRD1 FZR1 G2E3 G6PC3 G6PD GABARAP GABPA GABPB2 GAK GALE GALK2
GAPVD1 GAR1 GARS1 GATAD1 GATAD2A GCC1 GCC2 GDAP1 GDAP2 GEMIN8 GEMIN8P4 GEN1 GFM1 GHDC GHITM GLE1 GLYCTK GMFB GMPR2 GNAI3 GNL3L GNPAT GNPTG GOLGA5 GOLGB1
GOLPH3L GOLT1B GPATCH1 GPATCH4 GPATCH8 GPR108 GPS2 GPX1 GRIPAP1 GRK4 GRPEL2 GRWD1 GSTCD GSTK1 GSTO2 GTF2A1 GTF2A2 GTF2B GTF2E1 GTF2E2 GTF2H1 GTF2H3 GTF3C2 GTF3C3 GTF3C5
GTPBP10 GTPBP4 GTSE1 GUF1 H3C6 H4C3 H4C8 H4C9 HARS1 HARS2 HAUS6 HAX1 HDAC10 HDAC8 HEATR1 HELB HELQ HEMK1 HGS HIBCH HIGD2A HIGD2B HIPK1 HIRIP3 HMBOX1
HMOX2 HNRNPA1L2 HNRNPF HPS1 HPS3 HPS5 HPS6 HSBP1 HSPD1 HSPE1 HSPE1-MOB4 HSPH1 HTRA2 IBA57 ID2 ID3 IDH3A IDH3B IER2 IFFO1 IFT70B IFT74 IGBP1 IKBKB IKBKE
ILF3 ILK IMPA1 INCENP ING4 INO80B INO80B-WBP1 INO80C INO80E INPP5B INPP5K INTS1 INTS12 INTS3 INTS4 INTS9 INVS IPPK IQCH IRAK4 IREB2 IRF2 IRF3 ISY1 ISY1-RAB43
ITCH ITFG1 ITFG2 ITGB1 ITGB3BP IWS1 JAGN1 JDP2 JKAMP JMJD8 JOSD2 JTB JUNB KATNB1 KBTBD6 KCTD10 KCTD13 KCTD18 KCTD5 KDM5A KDM5C KHDC4 KIAA0753 KIAA1586 KIF14
KIF18B KIF2A KIF3B KIF9 KLHDC4 KLHL18 KLHL2 KLHL20 KLHL28 KLHL9 KNTC1 KRABD5 KRIT1 KRT10-AS1 KTI12 KXD1 KYAT1 LAMP1 LAMTOR2 LAMTOR5 LARP7 LARS1 LAS1L LCMT1 LCMT2
LEMD2 LENG1 LENG8 LETM1 LETMD1 LHPP LIG4 LIN37 LINC00265 LLPH LMAN2 LMBRD2 LMNB2 LOH12CR2 LONP2 LPXN LRIF1 LRRC28 LRRC46 LRRC47 LRRC59 LRRC8A LRRCC1 LRSAM1 LSG1
LSM3 LTN1 LTO1 LUZP6 LYPLA2 LYRM2 LYSMD1 M6PR MAEA MAFK MAGED1 MAGOH MAGOHB MAK16 MAN2B2 MAN2C1 MANBAL MAP1LC3B MAP3K11 MAP3K7 MAPDA MARF1 MARK2 MARS1 MAU2
MCL1 MCM3 MCM4 MCM5 MCM8 MCPH1 MCRS1 MCTS1 MDH1 MDH2 MDM4 MED10 MED15 MED17 MED18 MED19 MED23 MED28 MED30 MED4 MED8 MEF2A MEIS1 METTL13 METTL14
METTL18 METTL25B METTL4 METTL6 MFAP1 MFAP3 MFSD1 MGAT1 MGAT2 MICOS10 MICU2 MIEN1 MIF MIMS1 MINDY3 MIPEP MIR1539 MIR2861 MIR3175 MIR320A MIR3928 MIR3960 MIR4453 MIR4453HG MIR4754
MIR484 MIR611 MIR663A MIS18BP1 MITD1 MKRN1 MLEC MLYCD MMUT MOB1A MOCS3 MON1B MON2 MOSPD3 MPDU1 MPHOSPH8 MPZL3 MRE11 MRM1 MRPL1 MRPL10 MRPL24 MRPL27 MRPL28 MRPL30
MRPL38 MRPL44 MRPL46 MRPL50 MRPL52 MRPL54 MRPS11 MRPS18C MRPS22 MRPS23 MRPS31 MRPS34 MSANTD4 MSTO1 MTCH1 MTERF1 MTFR2 MTG2 MTHFD2L MTIF2 MTIF3 MTMR14 MTMR9 MTPN MTR
MTRF1 MTRF1L MTRR MTTP MUL1 MVB12A MYBBP1A MYL12A MYL12B MYO19 MZT1 NAA35 NAA38 NABP2 NADSYN1 NAGLU NAPG NARF NARS1 NAT9 NAXD NBR1 NBR2 NCBP1 NCBP2
NCLN NCSTN NDC1 NDC80 NDE1 NDOR1 NDUFA13 NDUFAF1 NDUFB9 NEDD8 NEDD8-MDP1 NEK11 NFATC2IP NFIA NFKBIB NICN1 NIF3L1 NIP7 NKAP NMRAL1 NMT1 NOA1 NOB1 NOL10 NOL11
NOL12 NOL6 NOL8 NOP14 NOP16 NOP2 NOP53 NOSIP NOXA1 NPC1 NPRL2 NR1H2 NR2C2AP NRAS NSMCE2 NSUN3 NSUN5 NTAN1 NTAQ1 NTHL1 NUBP1 NUDCD1 NUDCD3 NUDT13 NUDT18
NUDT22 NUDT5 NUF2 NUMA1 NUP214 NUP42 NUP88 NXT1 OBI1 ODAD4 ODF2 OFD1 OGFOD2 OPA1 OPA3 ORAI3 ORC3 OS9 OSTM1 OXNAD1 PABIR2 PAFAH1B2 PAN3 PAN3-AS1 PARN
PARP4 PARS2 PAXBP1-AS1 PCBP1 PCBP1-AS1 PCDHA8 PCED1A PCM1 PCNP PCYT1A PDAP1 PDCD2 PDCD6 PDCD6IP PDCL3 PDE12 PDSS1 PEX12 PEX16 PEX26 PFN1 PGAM5 PGAP3 PGBD4 PGK1
PGM2 PGS1 PHB2 PHF11 PHF23 PHF5A PHKB PHKG2 PHRF1 PIBF1 PICK1 PIGB PIGC PIGG PIGH PIGM PIGN PIGO PIGT PIGW PIK3C3 PIKFYVE PIP4K2C PIP4P1 PLA2G15
PLA2G6 PLAA PLEKHA1 PLK4 PLOD3 PLPBP PLPP6 PMM1 PMM2 PNKD PNPLA4 PNPT1 POC1A POC5 POGZ POLD4 POLDIP2 POLE3 POLM POLQ POLR1B POLR1C POLR2B POLR2C POLR2K
POLR2M POLR3A POLR3C POLR3D POMP POP4 PPCS PPHLN1 PPID PPIL2 PPIL3 PPIL4 PPME1 PPP1R15B PPP1R21 PPP1R35 PPP1R7 PPP2R3C PPP2R5B PPP2R5E PPP3R1 PPP4C PPP4R3B PRAF2 PRCC
PRDM4 PRDX5 PRIM2 PRKAB1 PRKAG1 PRKCH PRKDC PRMT3 PRMT6 PROSER1 PRP4K PRPF4 PRPF6 PRR14L PSMA3-AS1 PSMA4 PSMA5 PSMA6 PSMB1 PSMB3 PSMB7 PSMC1 PSMC2 PSMD10 PSMD14
PSMD4 PSMD7 PSME3 PSME3IP1 PSMG3 PSMG3-AS1 PTBP1 PTK2B PTPN11 PTPRG PTRH1 PTRH2 PUM3 PUS1 PUS7L PWP1 PYCR2 PYROXD1 QARS QTRT2 RAB11B RAB11FIP2 RAB18 RAB1A RAB2B
RAB4B RAB4B-EGLN2 RAB5A RAB5C RAB6A RABEP2 RABEPK RABL2A RABL2B RABL3 RACGAP1 RAD1 RAD50 RAD51 RAD51AP1 RAD51D RALBP1 RAMAC RANBP1 RANGAP1 RAP2B RAPGEF6 RARS2 RASSF7 RB1CC1
RBBP4 RBBP5 RBL1 RBL2 RBM12 RBM19 RBM22 RBM25 RBM28 RBM3 RBM34 RBM45 RBM7 RBM8A RBSN RCC1 RCE1 RCHY1 RECQL RECQL5 RELCH RETSAT REXO4 RFT1 RFWD3
RGS5 RHBDD2 RIC8B RMDN1 RMND1 RNASEH1 RNASEH1-DT RNASEH2B RNASEK RNF10 RNF115 RNF121 RNF168 RNF181 RNF185 RNF20 RNF38 RNF4 RNF6 RNGTT RNMT RNPC3 RNU11 RNU4ATAC RPAIN
RPAP1 RPE RPF1 RPGR RPIA RPL12 RPL13A RPL13AP5 RPL17 RPL18 RPL19 RPL21 RPL21P28 RPL22L1 RPL23 RPL23AP7 RPL26 RPL26L1 RPL27 RPL27A RPL29 RPL3 RPL31 RPL32 RPL32P3
RPL34 RPL36A RPL36A-HNRNPH2 RPL36AL RPL37 RPL38 RPL4 RPL6 RPL7L1 RPN2 RPS10 RPS10-NUDT3 RPS11 RPS12 RPS14 RPS15 RPS16 RPS19 RPS19BP1 RPS25 RPS26 RPS27 RPS27L RPS3 RPS3A
RPS4X RPS5 RPS6 RPS6KB2 RPS7 RRN3 RRP8 RSBN1 RSRC1 RSRC2 RSU1 RTCA RTTN RUNDC1 SACM1L SAMM50 SAP30BP SAP30L SAP30L-AS1 SART1 SART3 SASS6 SBNO2 SCAMP1 SCAMP2
SCAMP3 SCAND2P SCARNA2 SCFD1 SCFD2 SCNM1 SCO1 SCRN3 SCYL3 SDAD1 SDF2 SDF4 SDHAF1 SDHAF2 SDHD SDSL SEC11A SEC14L1 SEC22B SEC23B SEC23IP SEC24A SEC24C SEC31A SEC61G
SECISBP2 SEL1L SEM1 SERGEF SERINC5 SERP1 SETD4 SETDB1 SETX SF3A2 SF3A3 SF3B2 SF3B5 SFT2D1 SFT2D2 SGO2 SH2B1 SHC1 SHKBP1 SIPA1L3 SIRT2 SIRT7 SKP2 SLC1A5 SLC25A14
SLC25A32 SLC25A38 SLC25A4 SLC25A44 SLC25A46 SLC25A53 SLC30A6 SLC35A1 SLC35A2 SLC35A3 SLC35A5 SLC35B3 SLC35B4 SLC35C1 SLC35E1 SLC35F5 SLC38A10 SLC38A12 SLC38A9 SLC39A11 SLC39A9 SLC4A2 SLC5A6 SLC9A8 SLC9B1
SLIRP SLU7 SLX9 SMARCAD1 SMARCD2 SMC6 SMCR8 SMG5 SMG7-AS1 SMIM26 SMUG1 SNAPC5 SND1 SNF8 SNHG20 SNHG3 SNRNP70 SNRPA SNRPA1 SNRPB SNRPB2 SNRPD1 SNRPD3 SNRPE SNTB2
SNX14 SNX19 SNX3 SNX7 SOCS4 SP100 SP110 SP140L SP2 SP3 SPACA5 SPATA4 SPG21 SPHK2 SPOPL SPPL2A SPRED2 SPTLC1 SPTY2D1 SREK1 SRFBP1 SRP19 SRPRA SRSF4 SRSF5
SSBP1 SSR2 SSR3 ST7L STAM2 STAMBP STARD3 STAT2 STIL STK11IP STK4 STK40 STOML1 STX10 STX16 STX16-NPEPL1 STX8 STYXL1 SUB1 SUDS3 SUGP1 SUGT1 SUPT16H SUPT3H SUPT4H1
SUPT5H SUPT6H SYF2 SYMPK SYNJ1 SYS1 SYS1-DBNDD2 SZT2 TAB3 TACO1 TADA3 TAF1 TAF10 TAF11 TAF12 TAF1A TAF1C TAF1D TAF2 TAF5 TAF7 TAOK3 TARS1 TARS2 TASOR
TATDN1 TBC1D14 TBC1D2 TBC1D22A TBC1D25 TBC1D8 TBCCD1 TBCEL TBCK TBK1 TBL3 TBP TBX20 TCEANC2 TCP11L2 TDG TDP1 TECPR1 TEN1 TEN1-CDK3 TENT2 TERF2 TEX22 TFB2M TFG
TFIP11 THADA THAP1 THAP2 THAP6 THEM4 THG1L THOC5 TIAL1 TIGD4 TIMM10 TIMM13 TIMM8B TIMMDC1 TINF2 TIPRL TLN1 TLNRD1 TM2D1 TM2D3 TM9SF1 TM9SF2 TM9SF4 TMA7 TMBIM4
TMCO1 TMED2 TMED3 TMEM102 TMEM115 TMEM127 TMEM128 TMEM160 TMEM161B TMEM167A TMEM167B TMEM175 TMEM179B TMEM184C TMEM186 TMEM198B TMEM203 TMEM205 TMEM208 TMEM209 TMEM222 TMEM234 TMEM33 TMEM41B TMEM59
TMEM62 TMEM79 TMEM94 TMEM9B TMF1 TMUB2 TMX2 TMX2-CTNND1 TNPO3 TOB1 TOGARAM1 TOMM22 TOMM5 TOMM6 TOMM7 TOP3A TOP3B TOPBP1 TOPORS TOR1A TOX4 TP53RK TPI1P2 TPR TPRKB
TRADD TRAF6 TRAPPC10 TRAPPC12 TRAPPC2 TRAPPC2B TRAPPC4 TRAPPC8 TRIM11 TRIM35 TRIM4 TRIM41 TRIM68 TRIP4 TRMT1 TRMT10A TRMT10B TRMT11 TRMT13 TRMT2A TRMT6 TRNAU1AP TRNT1 TRPC4AP TRPT1
TRUB1 TSC2 TSG101 TSLIG1 TSNARE1 TSR2 TSTD2 TTC13 TTC14 TTC16 TTC17 TTC27 TTF1 TTF2 TTI2 TTK TUBGCP3 TUBGCP6 TUSC2 TUT7 TWF1 TXN2 TXNDC17 U2AF2 UBA52
UBAP2L UBE2D1 UBE2L3 UBE3B UBE4A UBL5 UBL7 UBOX5 UBR1 UBR2 UBXN1 UBXN4 UBXN6 UBXN8 UCHL5 UEVLD UFC1 UFD1 UFM1 UGGT1 UGP2 UHRF2 ULK4 UNC45A UNC50
UPF2 UQCR11 UQCRC2 URM1 USE1 USF1 USF3 USP11 USP16 USP3 USP36 USP42 USP6NL USP8 USPL1 UTP14A UTP23 UTP25 UTP3 UVRAG UXT VAC14 VCPIP1 VCPKMT VIRMA
VMA12 VMA22 VMP1 VPS11 VPS13B VPS16 VPS18 VPS25 VPS26C VPS33A VPS33B VPS37C VPS39 VPS41 VPS4B VPS53 VPS72 VPS8 VRK3 VTA1 VTI1A VTI1B WASF1 WASF2 WASHC3
WASHC5 WDHD1 WDPCP WDR1 WDR11 WDR12 WDR24 WDR3 WDR37 WDR55 WDR5B WDR75 WDR83OS WFDC3 WIPF2 WRAP73 WTAP WWOX WWP2 XAB2 XKR6 XPC XPOT XRCC4 XRCC5
YBEY YIPF1 YIPF3 YIPF4 YJU2 YJU2B YKT6 YME1L1 YRDC YTHDF2 YWHAB ZBED11 ZBED8L ZBTB17 ZBTB24 ZBTB6 ZC3H10 ZC3H15 ZC3H18 ZC3H3 ZC3HC1 ZCCHC10 ZCCHC7 ZCRB1 ZDHHC12
ZDHHC13 ZDHHC21 ZDHHC24 ZDHHC5 ZDHHC6 ZFAND2A ZFC3H1 ZFP14 ZFP37 ZFP62 ZFPL1 ZFYVE1 ZFYVE16 ZKSCAN1 ZKSCAN2 ZKSCAN3 ZKSCAN4 ZKSCAN5 ZKSCAN7 ZMAT2 ZMPSTE24 ZNF100 ZNF101 ZNF112 ZNF132
ZNF133 ZNF140 ZNF141 ZNF142 ZNF143 ZNF148 ZNF155 ZNF160 ZNF169 ZNF174 ZNF175 ZNF18 ZNF180 ZNF182 ZNF189 ZNF195 ZNF197 ZNF202 ZNF211 ZNF221 ZNF222 ZNF223 ZNF224 ZNF225 ZNF226
ZNF227 ZNF230 ZNF234 ZNF235 ZNF24 ZNF251 ZNF254 ZNF256 ZNF26 ZNF264 ZNF266 ZNF267 ZNF268 ZNF273 ZNF277 ZNF283 ZNF284 ZNF285 ZNF302 ZNF317 ZNF321P ZNF324 ZNF326 ZNF331 ZNF333
ZNF334 ZNF335 ZNF33B ZNF34 ZNF343 ZNF35 ZNF350 ZNF384 ZNF394 ZNF397 ZNF408 ZNF410 ZNF416 ZNF419 ZNF43 ZNF430 ZNF432 ZNF45 ZNF451 ZNF460 ZNF461 ZNF470 ZNF473 ZNF480 ZNF485
ZNF486 ZNF490 ZNF493 ZNF506 ZNF512 ZNF525 ZNF528 ZNF547 ZNF548 ZNF549 ZNF552 ZNF557 ZNF569 ZNF572 ZNF578 ZNF585A ZNF594 ZNF599 ZNF600 ZNF605 ZNF610 ZNF611 ZNF619 ZNF621 ZNF622
ZNF623 ZNF626 ZNF629 ZNF646 ZNF655 ZNF660 ZNF665 ZNF668 ZNF669 ZNF670 ZNF670-ZNF695 ZNF675 ZNF678 ZNF680 ZNF684 ZNF689 ZNF70 ZNF701 ZNF708 ZNF737 ZNF738 ZNF747 ZNF761 ZNF764 ZNF765
ZNF766 ZNF773 ZNF778 ZNF787 ZNF79 ZNF791 ZNF808 ZNF81 ZNF813 ZNF815P ZNF816 ZNF816-ZNF321P ZNF837 ZNF841 ZNF845 ZNF846 ZNF880 ZNF91 ZNF92 ZNHIT1 ZNHIT2 ZNHIT6 ZPR1 ZRANB2 ZSCAN12
ZSCAN16 ZSCAN20 ZSCAN25 ZSCAN32 ZSCAN9 ZSWIM3 ZSWIM6 ZSWIM8 ZUP1 ZW10 ZWILCH ZZEF1

Experiment (factor, cell type, genome): ELF1 SKNSH HG19
